# GW589933X

Organism: Homo sapiens
Source: DSigDB
Evidence: kinase inhibitor profiling, GSK panel

Targets (11):
- FLT4 (fms related receptor tyrosine kinase 4): -2.35% of control activity at 1uM
- AURKC (aurora kinase C): 7.82% of control activity at 1uM
- PDGFRA (platelet derived growth factor receptor alpha): 8.64% of control activity at 1uM; 5.01% of control activity at 1uM; 10.05% of control activity at 1uM; 5.09% of control activity at 1uM
- CDK3 (cyclin dependent kinase 3): 2.18% of control activity at 1uM
- FLT3 (fms related receptor tyrosine kinase 3): 12.55% of control activity at 1uM; 14.62% of control activity at 1uM
- PDGFRB (platelet derived growth factor receptor beta): 10.21% of control activity at 1uM
- MELK (maternal embryonic leucine zipper kinase): 5.6% of control activity at 1uM
- AURKA (aurora kinase A): 9.56% of control activity at 1uM
- CSF1R (colony stimulating factor 1 receptor): 14.51% of control activity at 1uM
- CDK2 (cyclin dependent kinase 2): 10.91% of control activity at 0.1uM; -8.79% of control activity at 1uM
- KIT (KIT proto-oncogene, receptor tyrosine kinase): 5.66% of control activity at 1uM
